Organism: Homo sapiens
Source: Comparative Toxicogenomics Database

Marker or mechanism genes (4):
- KIF1A (kinesin family member 1A): OMIM 201300
- RETREG1 (reticulophagy regulator 1): OMIM 201300
- SCN9A (sodium voltage-gated channel alpha subunit 9): OMIM 201300
- WNK1 (WNK lysine deficient protein kinase 1): OMIM 201300

Disease: NEUROPATHY, HEREDITARY SENSORY AND AUTONOMIC, TYPE IIA
Identifier: OMIM:201300
